Organism: Mus musculus
Source: Alliance of Genome Resources disease annotations
Evidence codes: IEA electronic annotation; TAS traceable author statement

Associated genes (5):
- Cacna1s (calcium channel, voltage-dependent, L type, alpha 1S subunit): implicated via orthology, IEA based on CACNA1S (Hsa)
- Cacng1 (calcium channel, voltage-dependent, gamma subunit 1): implicated via orthology, IEA based on CACNG1 (Hsa)
- Ryr1 (ryanodine receptor 1, skeletal muscle): implicated, TAS (Ryr1<tm2.1Alle>) PMID:17122579; TAS (Ryr1<em1Tmur>) PMID:34257294; TAS (Ryr1<tm3.1Alle>) PMID:30236258; 1 more | implicated via orthology, IEA based on unc-68 (Cel); IEA based on RYR1 (Hsa)
- Ryr2 (ryanodine receptor 2, cardiac): implicated via orthology, IEA based on unc-68 (Cel)
- Ryr3 (ryanodine receptor 3): implicated via orthology, IEA based on unc-68 (Cel)

Further genes annotated to more specific terms (4):
Chrng, Myh3, Stac3, Tpm2

Disease: malignant hyperthermia
A muscle tissue disease that is characterized by a drastic and uncontrolled increase in skeletal muscle oxidative metabolism, which overwhelms the body's capacity to supply oxygen, remove carbon dioxide, and regulate body temperature and that has material basis in heterozygous mutation in the ryanodine receptor gene (RYR1) on chromosome 19q13. Manifestations of malignant hyperthermia (MH) are precipitated by certain volatile anesthetics (i.e., halothane, isoflurane, sevoflurane, desflurane, enflurane), either alone or in conjunction with a depolarizing muscle relaxant (specifically, succinylcholine).
Identifier: DOID:8545
Synonyms: anesthesia hyperthermia; anesthesia related hyperthermia; anesthesia related hyperthermias; malignant hyperpyrexia; malignant hyperpyrexia due to anesthesia; malignant hyperpyrexias
Parent terms: is a autosomal dominant disease; is a muscle tissue disease; is a Postoperative Complications; is a Hyperthermia; is a Intraoperative Complications
Child terms with annotated genes: congenital myopathy 13 (1); contractures, pterygia, and spondylocarpotarsal fusion syndrome (3); King Denborough syndrome (1)
